# Syt17

Organism: Rattus norvegicus
Source: miEAA, miRTarBase mature

microRNAs (2):
rno-miR-135b-5p rno-miR-9a-5p
